# Chandler syndrome

Organism: Homo sapiens
Source: DisGeNET, all sources
Class: Disease or Syndrome

Score 0.1 to 0.3 (1):
SLC4A11

Score below 0.1, mostly text-mined (5):
- ZEB1 (zinc finger E-box binding homeobox 1)
- COL4A3 (collagen type IV alpha 3 chain)
- COL8A2 (collagen type VIII alpha 2 chain)
- CDK13 (cyclin dependent kinase 13)
- OVOL2 (ovo like zinc finger 2)

UMLS: C0544008
